microRNA set: PRC1 complex (GO:0035102)
Species: Homo sapiens
Database: miEAA, GO Annotations indirect mature

microRNAs (566):
hsa-miR-20b-5p, hsa-miR-423-5p, hsa-miR-548at-3p, hsa-miR-335-5p, hsa-miR-3652, hsa-miR-3611, hsa-miR-493-3p, hsa-miR-877-3p, hsa-miR-873-5p, hsa-miR-183-5p, hsa-miR-323a-3p, hsa-miR-548bb-3p, hsa-miR-8054, hsa-miR-519c-3p, hsa-miR-15a-3p, hsa-miR-200c-5p, hsa-miR-16-5p, hsa-miR-4533, hsa-miR-608, hsa-miR-200c-3p, hsa-miR-1343-5p, hsa-miR-760, hsa-miR-548w, hsa-miR-101-3p, hsa-let-7c-5p,
hsa-miR-548n, hsa-miR-106b-3p, hsa-miR-7159-3p, hsa-miR-548l, hsa-miR-7702, hsa-miR-548o-5p, hsa-miR-544a, hsa-miR-3151-5p, hsa-miR-5196-3p, hsa-miR-518e-5p, hsa-miR-24-3p, hsa-miR-1249-5p, hsa-miR-4436b-3p, hsa-miR-4787-5p, hsa-miR-6883-5p, hsa-miR-548ad-5p, hsa-miR-4531, hsa-miR-29c-3p, hsa-miR-17-5p, hsa-miR-363-5p, hsa-miR-4524a-5p, hsa-miR-320a-3p, hsa-miR-4721, hsa-miR-4487, hsa-miR-1911-3p,
hsa-miR-524-5p, hsa-miR-3196, hsa-miR-548j-3p, hsa-miR-548ar-5p, hsa-miR-5580-5p, hsa-miR-4262, hsa-miR-6077, hsa-miR-4510, hsa-miR-3689b-3p, hsa-miR-1237-5p, hsa-miR-16-2-3p, hsa-miR-497-5p, hsa-miR-7111-3p, hsa-miR-6735-5p, hsa-miR-3169, hsa-miR-520c-5p, hsa-miR-4478, hsa-miR-3121-3p, hsa-miR-7843-5p, hsa-miR-4739, hsa-miR-3064-5p, hsa-miR-106b-5p, hsa-miR-451b, hsa-miR-4659a-5p, hsa-miR-30c-2-3p,
hsa-miR-19a-3p, hsa-miR-6721-5p, hsa-miR-548d-3p, hsa-miR-487b-3p, hsa-miR-2110, hsa-miR-519b-3p, hsa-miR-670-3p, hsa-miR-539-3p, hsa-miR-185-5p, hsa-miR-205-5p, hsa-miR-3173-5p, hsa-miR-548av-5p, hsa-miR-4803, hsa-miR-4691-3p, hsa-miR-4270, hsa-miR-4646-5p, hsa-miR-9-5p, hsa-miR-5006-5p, hsa-miR-153-5p, hsa-miR-6787-5p, hsa-miR-7-2-3p, hsa-miR-6885-3p, hsa-miR-642a-5p, hsa-miR-203a-3p, hsa-miR-1304-5p,
hsa-miR-195-3p, hsa-miR-548d-5p, hsa-miR-222-3p, hsa-miR-548as-5p, hsa-miR-4524b-5p, hsa-miR-4763-3p, hsa-miR-548ay-5p, hsa-miR-6820-5p, hsa-miR-6832-5p, hsa-miR-4716-3p, hsa-miR-6819-5p, hsa-miR-4794, hsa-miR-3180, hsa-miR-3929, hsa-miR-4314, hsa-miR-1915-3p, hsa-miR-4760-3p, hsa-miR-4495, hsa-miR-15a-5p, hsa-miR-508-3p, hsa-miR-4291, hsa-miR-373-3p, hsa-miR-380-3p, hsa-miR-6887-5p, hsa-miR-211-3p,
hsa-miR-505-5p, hsa-miR-3976, hsa-miR-6788-5p, hsa-miR-6842-3p, hsa-miR-223-5p, hsa-miR-4723-5p, hsa-miR-7844-5p, hsa-miR-6879-5p, hsa-miR-4664-5p, hsa-miR-5011-5p, hsa-miR-6857-5p, hsa-miR-766-3p, hsa-miR-4300, hsa-miR-4505, hsa-miR-128-2-5p, hsa-miR-4796-3p, hsa-miR-6799-3p, hsa-miR-26b-5p, hsa-miR-663a, hsa-miR-6756-5p, hsa-miR-200b-3p, hsa-miR-7845-5p, hsa-miR-6795-5p, hsa-miR-3609, hsa-miR-411-5p,
hsa-miR-4498, hsa-miR-1233-5p, hsa-miR-3148, hsa-miR-8064, hsa-miR-6794-5p, hsa-miR-6797-5p, hsa-miR-27b-3p, hsa-miR-548k, hsa-miR-5003-3p, hsa-miR-4476, hsa-miR-6731-5p, hsa-miR-103a-3p, hsa-miR-6127, hsa-miR-330-3p, hsa-miR-6133, hsa-miR-548ah-3p, hsa-miR-92a-2-5p, hsa-let-7d-5p, hsa-miR-548at-5p, hsa-miR-494-3p, hsa-miR-4779, hsa-miR-328-3p, hsa-miR-548h-5p, hsa-miR-874-3p, hsa-miR-7976,
hsa-miR-6745, hsa-miR-300, hsa-miR-548az-5p, hsa-miR-6506-5p, hsa-miR-190a-3p, hsa-miR-3927-3p, hsa-miR-329-3p, hsa-miR-3613-3p, hsa-miR-519b-5p, hsa-miR-186-5p, hsa-miR-6780a-5p, hsa-miR-4699-3p, hsa-miR-3692-3p, hsa-miR-6828-5p, hsa-miR-4731-5p, hsa-miR-580-5p, hsa-miR-103a-2-5p, hsa-miR-4458, hsa-miR-4708-3p, hsa-miR-520d-5p, hsa-miR-548b-5p, hsa-miR-6754-5p, hsa-miR-4651, hsa-miR-5580-3p, hsa-miR-4740-5p,
hsa-miR-340-5p, hsa-miR-940, hsa-miR-10a-5p, hsa-miR-548ae-3p, hsa-miR-138-2-3p, hsa-miR-4715-5p, hsa-miR-4775, hsa-miR-296-3p, hsa-miR-6846-5p, hsa-miR-627-5p, hsa-miR-4694-3p, hsa-miR-8085, hsa-miR-6850-3p, hsa-miR-377-3p, hsa-miR-557, hsa-miR-3180-3p, hsa-miR-509-3p, hsa-miR-633, hsa-miR-5010-3p, hsa-miR-450a-2-3p, hsa-miR-4700-3p, hsa-miR-548h-3p, hsa-miR-523-5p, hsa-miR-6877-5p, hsa-miR-6732-3p,
hsa-miR-548x-3p, hsa-miR-1207-5p, hsa-miR-548ay-3p, hsa-miR-181b-5p, hsa-miR-330-5p, hsa-miR-424-5p, hsa-miR-4641, hsa-miR-2276-3p, hsa-miR-526a-5p, hsa-miR-6838-5p, hsa-miR-3175, hsa-miR-376c-3p, hsa-miR-1273h-5p, hsa-miR-151b, hsa-miR-6776-3p, hsa-miR-452-5p, hsa-miR-3613-5p, hsa-miR-559, hsa-miR-5003-5p, hsa-miR-29a-3p, hsa-miR-590-5p, hsa-let-7a-5p, hsa-let-7g-5p, hsa-miR-6758-5p, hsa-miR-4430,
hsa-miR-6827-5p, hsa-miR-708-5p, hsa-miR-552-5p, hsa-miR-21-5p, hsa-miR-518f-5p, hsa-miR-5703, hsa-miR-18a-3p, hsa-miR-6848-5p, hsa-miR-507, hsa-miR-1298-5p, hsa-miR-411-3p, hsa-miR-1286, hsa-miR-4697-5p, hsa-miR-766-5p, hsa-miR-146b-3p, hsa-miR-30b-5p, hsa-miR-1321, hsa-miR-374a-5p, hsa-miR-548ah-5p, hsa-miR-4733-5p, hsa-miR-6825-5p, hsa-miR-3622b-5p, hsa-miR-4756-5p, hsa-miR-4632-5p, hsa-miR-5089-3p,
hsa-miR-6741-3p, hsa-miR-3619-5p, hsa-miR-5787, hsa-miR-3977, hsa-miR-3924, hsa-miR-6764-5p, hsa-miR-548aq-3p, hsa-miR-128-3p, hsa-miR-2355-5p, hsa-miR-7-1-3p, hsa-miR-3648, hsa-miR-3616-5p, hsa-miR-127-5p, hsa-miR-138-1-3p, hsa-miR-4434, hsa-miR-4795-5p, hsa-miR-548i, hsa-miR-5590-5p, hsa-miR-4690-3p, hsa-miR-3064-3p, hsa-miR-6752-5p, hsa-miR-646, hsa-miR-7154-3p, hsa-miR-518d-5p, hsa-miR-6799-5p,
hsa-miR-3184-5p, hsa-miR-4659b-5p, hsa-miR-511-3p, hsa-miR-615-3p, hsa-miR-30c-1-3p, hsa-miR-3614-3p, hsa-miR-6780a-3p, hsa-miR-6818-3p, hsa-miR-7106-5p, hsa-miR-325, hsa-miR-140-3p, hsa-miR-548ap-5p, hsa-miR-664a-5p, hsa-miR-4500, hsa-miR-4715-3p, hsa-miR-4284, hsa-miR-548t-3p, hsa-miR-548as-3p, hsa-miR-3938, hsa-miR-30a-5p, hsa-miR-124-3p, hsa-miR-934, hsa-miR-6766-5p, hsa-miR-6726-5p, hsa-miR-4776-3p,
hsa-miR-337-3p, hsa-miR-4515, hsa-miR-1252-5p, hsa-let-7f-5p, hsa-miR-5189-3p, hsa-miR-10b-5p, hsa-miR-6090, hsa-miR-939-5p, hsa-miR-519a-3p, hsa-miR-149-3p, hsa-miR-520g-5p, hsa-miR-548c-3p, hsa-miR-4768-3p, hsa-miR-338-5p, hsa-miR-4492, hsa-miR-6816-5p, hsa-miR-664a-3p, hsa-miR-6130, hsa-miR-302c-5p, hsa-miR-1908-5p, hsa-miR-3942-5p, hsa-miR-6737-5p, hsa-miR-27a-3p, hsa-miR-920, hsa-miR-6504-5p,
hsa-miR-3157-3p, hsa-miR-6835-3p, hsa-miR-149-5p, hsa-miR-6071, hsa-miR-4516, hsa-miR-3978, hsa-miR-5688, hsa-miR-128-1-5p, hsa-miR-485-3p, hsa-miR-4735-5p, hsa-miR-32-3p, hsa-miR-1277-5p, hsa-miR-3685, hsa-miR-151a-5p, hsa-miR-873-3p, hsa-miR-1238-3p, hsa-miR-6876-5p, hsa-miR-548ac, hsa-miR-182-5p, hsa-miR-4728-5p, hsa-miR-526b-3p, hsa-miR-5685, hsa-miR-6842-5p, hsa-miR-503-5p, hsa-let-7b-5p,
hsa-miR-4692, hsa-miR-6870-5p, hsa-miR-6881-3p, hsa-miR-4635, hsa-miR-548a-5p, hsa-miR-586, hsa-miR-3688-3p, hsa-let-7c-3p, hsa-miR-30c-5p, hsa-miR-3163, hsa-miR-20a-5p, hsa-let-7i-5p, hsa-miR-484, hsa-miR-7-5p, hsa-miR-6747-5p, hsa-miR-9-3p, hsa-miR-4441, hsa-miR-4722-5p, hsa-miR-762, hsa-miR-5689, hsa-miR-218-5p, hsa-miR-548am-3p, hsa-miR-761, hsa-miR-2278, hsa-miR-3192-5p,
hsa-miR-744-5p, hsa-miR-5698, hsa-miR-93-5p, hsa-miR-6785-5p, hsa-miR-3617-3p, hsa-miR-6165, hsa-miR-4743-5p, hsa-miR-6892-3p, hsa-miR-6878-5p, hsa-miR-4446-3p, hsa-miR-4666a-3p, hsa-miR-30e-5p, hsa-miR-6757-3p, hsa-miR-6812-3p, hsa-miR-362-3p, hsa-miR-4751, hsa-miR-4719, hsa-miR-6742-5p, hsa-miR-493-5p, hsa-miR-197-3p, hsa-miR-6779-5p, hsa-miR-181c-5p, hsa-miR-545-3p, hsa-miR-548z, hsa-miR-4306,
hsa-miR-4733-3p, hsa-miR-548aq-5p, hsa-miR-181a-5p, hsa-miR-4523, hsa-miR-30d-5p, hsa-miR-215-5p, hsa-miR-196a-5p, hsa-miR-922, hsa-miR-4423-3p, hsa-miR-6828-3p, hsa-miR-154-5p, hsa-miR-7111-5p, hsa-miR-6808-5p, hsa-miR-6755-5p, hsa-miR-3162-5p, hsa-miR-361-3p, hsa-miR-519c-5p, hsa-miR-5589-3p, hsa-miR-4422, hsa-miR-4254, hsa-miR-671-5p, hsa-miR-6079, hsa-miR-30b-3p, hsa-miR-548t-5p, hsa-miR-450b-5p,
hsa-miR-379-3p, hsa-miR-6083, hsa-miR-214-3p, hsa-miR-2276-5p, hsa-miR-539-5p, hsa-miR-384, hsa-miR-202-3p, hsa-miR-6792-5p, hsa-miR-498-5p, hsa-miR-605-3p, hsa-miR-548y, hsa-miR-548ae-5p, hsa-miR-3689c, hsa-miR-548c-5p, hsa-miR-1269b, hsa-miR-98-5p, hsa-miR-5591-5p, hsa-miR-8071, hsa-miR-875-3p, hsa-miR-192-5p, hsa-miR-29b-3p, hsa-miR-6809-5p, hsa-miR-6798-5p, hsa-miR-184, hsa-let-7g-3p,
hsa-miR-204-3p, hsa-miR-590-3p, hsa-miR-3120-3p, hsa-miR-885-3p, hsa-miR-6856-5p, hsa-miR-7851-3p, hsa-miR-548bb-5p, hsa-miR-129-5p, hsa-miR-326, hsa-miR-3680-3p, hsa-miR-548j-5p, hsa-miR-619-5p, hsa-miR-6810-5p, hsa-miR-3116, hsa-miR-6778-5p, hsa-miR-19b-3p, hsa-miR-585-5p, hsa-miR-495-3p, hsa-miR-379-5p, hsa-miR-1288-3p, hsa-miR-6812-5p, hsa-miR-195-5p, hsa-miR-4482-3p, hsa-miR-584-3p, hsa-miR-4701-5p,
hsa-miR-3660, hsa-miR-548ak, hsa-miR-548aj-3p, hsa-miR-302b-3p, hsa-miR-302a-3p, hsa-miR-181d-5p, hsa-miR-106a-5p, hsa-miR-6768-5p, hsa-miR-202-5p, hsa-miR-136-5p, hsa-miR-628-3p, hsa-miR-33a-5p, hsa-miR-6871-3p, hsa-miR-4793-5p, hsa-miR-500b-3p, hsa-miR-4503, hsa-miR-6129, hsa-miR-4524b-3p, hsa-let-7a-2-3p, hsa-miR-6893-5p, hsa-miR-548aa, hsa-miR-637, hsa-miR-8485, hsa-miR-7843-3p, hsa-miR-519a-5p,
hsa-miR-519d-3p, hsa-let-7e-5p, hsa-miR-6831-5p, hsa-miR-4488, hsa-miR-5682, hsa-miR-3529-5p, hsa-miR-4703-5p, hsa-miR-194-5p, hsa-miR-1269a, hsa-miR-924, hsa-miR-889-3p, hsa-miR-3689a-3p, hsa-miR-421, hsa-miR-522-5p, hsa-miR-155-5p, hsa-miR-548ab, hsa-miR-6760-5p, hsa-miR-375-3p, hsa-miR-1-3p, hsa-miR-2113, hsa-miR-5001-5p, hsa-miR-4317, hsa-miR-1203, hsa-miR-4755-3p, hsa-miR-4514,
hsa-miR-8055, hsa-miR-548au-5p, hsa-miR-573, hsa-miR-7110-5p, hsa-miR-92a-3p, hsa-miR-548am-5p, hsa-miR-6804-5p, hsa-miR-4259, hsa-miR-4644, hsa-miR-548ap-3p, hsa-miR-4650-5p, hsa-miR-342-5p, hsa-miR-1229-3p, hsa-miR-335-3p, hsa-miR-4777-5p, hsa-miR-15b-5p
